GO term: translation initiation factor binding
Species: Xenopus laevis
Database: Gene Ontology annotations
Description: Binding to a translation initiation factor, any polypeptide factor involved in the initiation of ribosome-mediated translation.
Identifier: GO:0031369
Parent terms: is a protein binding
Child terms with annotated genes: eukaryotic initiation factor 4E binding (2); eukaryotic initiation factor 4G binding (5)
Aspect: molecular function
Evidence codes: IDA direct assay; IEA electronic annotation; IPI physical interaction

Genes annotated directly (3):
- tacc3.S (transforming acidic coiled-coil containing protein 3 S homeolog): enables, IPI with eif4e1b.S PMID:10635326
- dapl1.L (death associated protein like 1 L homeolog): enables, IDA PMID:36653451
- dapl1.S (death associated protein like 1 S homeolog): enables, IPI with eif5a2.L PMID:36653451

Genes annotated directly: enables, IEA (7):
- eif2b5.S (eukaryotic translation initiation factor 2B subunit epsilon S homeolog)
- eif3b.L (eukaryotic translation initiation factor 3 subunit B L homeolog)
- eif3b.S (eukaryotic translation initiation factor 3 subunit B S homeolog)
- eif3c.L (eukaryotic translation initiation factor 3 subunit C L homeolog)
- eif3c.S (eukaryotic translation initiation factor 3 subunit C S homeolog)
- eif3f.S (eukaryotic translation initiation factor 3 subunit F S homeolog)
- zpr1.L (ZPR1 zinc finger L homeolog)

Further genes annotated to more specific terms (7):
pabpc1.S, eif4ebp2.L, pabpc4.L, pabpc1.L, pabpc1l.L, eif4ebp2.S, pabpc1l.S
